GO term: dentate gyrus mossy fiber
Species: Rattus norvegicus
Database: Gene Ontology annotations
Description: Hippocampal mossy fiber produced by dentate gyrus granule cells.
Identifier: GO:0044302
Synonyms: dentate gyrus mossy fibre
Parent terms: is a hippocampal mossy fiber
Aspect: cellular component
Evidence codes: IEA electronic annotation; ISO sequence orthology

Genes annotated directly (1):
- Mapk8ip1 (mitogen-activated protein kinase 8 interacting protein 1): located in, IEA; ISO
